Organism: Saccharomyces cerevisiae S288C
Source: Gene Ontology annotations
Aspect: biological process
Evidence codes: IBA biological aspect of ancestor; IDA direct assay; IGI genetic interaction; IMP mutant phenotype

Genes annotated directly (10):
- PEX19 (Pex19p): involved in, IMP PMID:20427571
- YOP1 (Yop1p): involved in, IGI with RTN2, RTN1 PMID:27129769
- PEX29 (Pex29p): involved in, IGI with PEX30 PMID:27129769; IBA
- SEC39 (Sec39p): involved in, IMP PMID:19346454
- PEX30 (peroxisome biogenesis protein): involved in, IGI with PEX29 PMID:27129769
- RTN2 (Rtn2p): involved in, IGI with RTN1, YOP1 PMID:27129769
- DSL1 (Dsl1p): involved in, IMP PMID:19346454
- PEX3 (Pex3p): involved in, IDA PMID:17646399; IMP PMID:20427571
- RTN1 (Rtn1p): involved in, IGI with RTN2, YOP1 PMID:27129769
- PEX28 (Pex28p): involved in, IBA

GO term: ER-dependent peroxisome organization
A process of peroxisome organization in which assembly or arrangement of constituent parts takes place in the endoplasmic reticulum.
Identifier: GO:0032581
Synonyms: endoplasmic reticulum-dependent peroxisome organization; ER-dependent peroxisome organisation
Parent terms: is a peroxisome organization
